Regulator: ANKRA2 (ankyrin repeat family A member 2)
Species: Homo sapiens
Database: RegNetwork

Targets (3):
HDAC4, HDAC5, LRP2
